CAL-148
Homo sapiens, Harmonizome dataset Sanger Dependency Map Cancer Cell Line Proteomics

cell line derived from Breast Carcinoma Metastasis (Cell Model Passports, SIDM00938)

Link: https://cellmodelpassports.sanger.ac.uk/passports/SIDM00938
Set type: cell line
Association: gene-cell line associations by differential expression of genes across cell lines
Measurement: protein expression by mass spectrometry

Higher abundance (97):
- ABAT (4-aminobutyrate aminotransferase)
- AK1 (adenylate kinase 1)
- AKAP1 (A-kinase anchoring protein 1)
- ALDH4A1 (aldehyde dehydrogenase 4 family member A1)
- ANAPC16 (anaphase promoting complex subunit 16)
- ARFIP2 (ARF interacting protein 2)
- ATG4B (autophagy related 4B cysteine peptidase)
- BROX (BRO1 domain and CAAX motif containing)
- C1orf35 (chromosome 1 open reading frame 35)
- CCDC9 (coiled-coil domain containing 9)
- CD40 (CD40 molecule)
- CHMP4B (charged multivesicular body protein 4B)
- CLIC5 (CLIC family member 5)
- COPG2 (coat protein complex I subunit gamma 2)
- CRABP2 (cellular retinoic acid binding protein 2)
- CREB1 (cAMP responsive element binding protein 1)
- CRNKL1 (crooked neck pre-mRNA splicing factor 1)
- CYB5A (cytochrome b5 type A)
- DAZAP1 (DAZ associated protein 1)
- DCTPP1 (dCTP pyrophosphatase 1)
- DIDO1 (death inducer-obliterator 1)
- DNAJC1 (DnaJ heat shock protein family (Hsp40) member C1)
- DUSP23 (dual specificity phosphatase 23)
- ENAH (ENAH actin regulator)
- ENSA (endosulfine alpha)
- ENTPD2 (ectonucleoside triphosphate diphosphohydrolase 2)
- FH (fumarate hydratase)
- FLAD1 (flavin adenine dinucleotide synthetase 1)
- FLYWCH2 (FLYWCH family member 2)
- FOXA1 (forkhead box A1)
- FUS (FUS DNA/RNA binding protein)
- GATAD2B (GATA zinc finger domain containing 2B)
- GGCT (gamma-glutamylcyclotransferase)
- GGPS1 (geranylgeranyl diphosphate synthase 1)
- GMNN (geminin DNA replication inhibitor)
- GTF2E2 (general transcription factor IIE subunit 2)
- HADH (hydroxyacyl-CoA dehydrogenase)
- HAGH (hydroxyacylglutathione hydrolase)
- HDAC2 (histone deacetylase 2)
- HEBP2 (heme binding protein 2)
- HMGN1 (high mobility group nucleosome binding domain 1)
- HNRNPF (heterogeneous nuclear ribonucleoprotein F)
- HNRNPK (heterogeneous nuclear ribonucleoprotein K)
- HOXB9 (homeobox B9)
- IFT88 (intraflagellar transport 88)
- IPO9 (importin 9)
- KNOP1 (lysine rich nucleolar protein 1)
- LIG3 (DNA ligase 3)
- LOC105376559
- LOC642515
- LUC7L2 (LUC7 like 2, pre-mRNA splicing factor)
- LYPLA2 (lysophospholipase 2)
- MGAT5 (alpha-1,6-mannosylglycoprotein 6-beta-N-acetylglucosaminyltransferase)
- MIA3 (MIA SH3 domain ER export factor 3)
- MSH3 (mutS homolog 3)
- NACC1 (nucleus accumbens associated 1)
- NDUFS4 (NADH:ubiquinone oxidoreductase subunit S4)
- NFATC2IP (nuclear factor of activated T cells 2 interacting protein)
- NFIX (nuclear factor I X)
- NME3 (NME/NM23 nucleoside diphosphate kinase 3)
- NMRAL1 (NmrA like redox sensor 1)
- NUDT8 (nudix hydrolase 8)
- NVL (nuclear VCP like)
- PARP1 (poly(ADP-ribose) polymerase 1)
- PHYH (phytanoyl-CoA 2-hydroxylase)
- PMM2 (phosphomannomutase 2)
- PMVK (phosphomevalonate kinase)
- PNKD (PNKD metallo-beta-lactamase domain containing)
- PRCC (proline rich mitotic checkpoint control factor)
- PRX (periaxin)
- RABIF (RAB interacting factor)
- RBM17 (RNA binding motif protein 17)
- REEP6 (receptor accessory protein 6)
- RHOB (ras homolog family member B)
- RNF138 (ring finger protein 138)
- RPRD2 (regulation of nuclear pre-mRNA domain containing 2)
- S100A13 (S100 calcium binding protein A13)
- SAPCD2 (suppressor APC domain containing 2)
- SEC16A (SEC16 homolog A, endoplasmic reticulum export factor)
- SELENBP1 (selenium binding protein 1)
- SIN3A (SIN3 transcription regulator family member A)
- SNX27 (sorting nexin 27)
- SORD (sorbitol dehydrogenase)
- SRRT (serrate, RNA effector molecule)
- STUB1 (STIP1 homology and U-box containing protein 1)
- TCEA3 (transcription elongation factor A3)
- TDRKH (tudor and KH domain containing)
- TFAP2A (transcription factor AP-2 alpha)
- TFAP2D (transcription factor AP-2 delta)
- TLE3 (TLE family member 3, transcriptional corepressor)
- TSTD1 (thiosulfate sulfurtransferase like domain containing 1)
- USP7 (ubiquitin specific peptidase 7)
- XRCC1 (X-ray repair cross complementing 1)
- ZBTB7B (zinc finger and BTB domain containing 7B)
- ZC3H11A (zinc finger CCCH-type containing 11A)
- ZKSCAN1 (zinc finger with KRAB and SCAN domains 1)
- ZNRF2 (zinc and ring finger 2)

Lower abundance (99):
- ABT1 (activator of basal transcription 1)
- ACSL4 (acyl-CoA synthetase long chain family member 4)
- ACTG1P22 (actin gamma 1 pseudogene 22)
- AGPAT5 (1-acylglycerol-3-phosphate O-acyltransferase 5)
- AGPS (alkylglycerone phosphate synthase)
- AKAP13 (A-kinase anchoring protein 13)
- AMFR (autocrine motility factor receptor)
- ATP1B3 (ATPase Na+/K+ transporting subunit beta 3)
- ATXN3 (ataxin 3)
- AVIL (advillin)
- BSG (basigin (Ok blood group))
- C15orf40 (chromosome 15 open reading frame 40)
- C5orf15 (chromosome 5 open reading frame 15)
- CAMK1D (calcium/calmodulin dependent protein kinase ID)
- CCDC175 (coiled-coil domain containing 175)
- CDC20 (cell division cycle 20)
- CHEK1 (checkpoint kinase 1)
- COL18A1 (collagen type XVIII alpha 1 chain)
- CRTC1 (CREB regulated transcription coactivator 1)
- CSNK2A2 (casein kinase 2 alpha 2)
- CSRP2 (cysteine and glycine rich protein 2)
- CST3 (cystatin C)
- CTSL (cathepsin L)
- CYFIP2 (cytoplasmic FMR1 interacting protein 2)
- DCAF13 (DDB1 and CUL4 associated factor 13)
- DDX18 (DEAD-box helicase 18)
- DDX31 (DEAD-box helicase 31)
- DDX52 (DExD-box helicase 52)
- DPYSL4 (dihydropyrimidinase like 4)
- DRC11 (dynein regulatory complex subunit 11)
- DUS2 (dihydrouridine synthase 2)
- E2F4 (E2F transcription factor 4)
- EEIG2 (EEIG family member 2)
- FCF1 (FCF1 rRNA-processing protein)
- FRA1D (fragile site, aphidicolin type, common, fra(1)(p22))
- FRMD4A (FERM domain containing 4A)
- FXYD3 (FXYD domain containing ion transport regulator 3)
- GNAI1 (G protein subunit alpha i1)
- GNL3L (G protein nucleolar 3 like)
- GOSR2 (golgi SNAP receptor complex member 2)
- GOT2 (glutamic-oxaloacetic transaminase 2)
- GPRC5A (G protein-coupled receptor class C group 5 member A)
- HLA-C (major histocompatibility complex, class I, C)
- IGF2BP3 (insulin like growth factor 2 mRNA binding protein 3)
- INTS1 (integrator complex subunit 1)
- IQGAP2 (IQ motif containing GTPase activating protein 2)
- JAM3 (junctional adhesion molecule 3)
- KRT85 (keratin 85)
- LARP1B (La ribonucleoprotein 1B)
- LAT2 (linker for activation of T cells family member 2)
- LOC105376613 (uncharacterized LOC105376613)
- LRRC8A (leucine rich repeat containing 8 VRAC subunit A)
- LRSAM1 (leucine rich repeat and sterile alpha motif containing 1)
- MED14 (mediator complex subunit 14)
- MGAT4B (alpha-1,3-mannosyl-glycoprotein 4-beta-N-acetylglucosaminyltransferase B)
- MIR513A1 (microRNA 513a-1)
- MNAT1 (MNAT1 component of CDK activating kinase)
- MOSPD2 (motile sperm domain containing 2)
- MSN (moesin)
- NOL6 (nucleolar protein 6)
- NSA2 (NSA2 ribosome biogenesis factor)
- PAK1IP1 (PAK1 interacting protein 1)
- PES1 (pescadillo ribosomal biogenesis factor 1)
- PHC1 (polyhomeotic homolog 1)
- PNPLA4 (patatin like domain 4, phospholipase and triacylglycerol lipase)
- POLR1E (RNA polymerase I subunit E)
- PPM1F (protein phosphatase, Mg2+/Mn2+ dependent 1F)
- PPP1R12C (protein phosphatase 1 regulatory subunit 12C)
- PREPL (prolyl endopeptidase like)
- QKI (QKI, KH domain containing RNA binding)
- RAB11FIP5 (RAB11 family interacting protein 5)
- RAB8B (RAB8B, member RAS oncogene family)
- RALB (RAS like proto-oncogene B)
- RBM19 (RNA binding motif protein 19)
- RECQL5 (RecQ like helicase 5)
- RMND1 (required for meiotic nuclear division 1 homolog)
- RPL7L1 (ribosomal protein L7 like 1)
- RPS19BP1 (ribosomal protein S19 binding protein 1)
- SCFD2 (sec1 family domain containing 2)
- SCIN (scinderin)
- SEMA3C (semaphorin 3C)
- SH2D4A (SH2 domain containing 4A)
- SLC16A1 (solute carrier family 16 member 1)
- SLC35E1 (solute carrier family 35 member E1)
- SMARCA1 (SNF2 related chromatin remodeling ATPase 1)
- SRFBP1 (serum response factor binding protein 1)
- TAF8 (TATA-box binding protein associated factor 8)
- TBC1D1 (TBC1 domain family member 1)
- TDP2 (tyrosyl-DNA phosphodiesterase 2)
- TEX14 (testis expressed 14, intercellular bridge forming factor)
- THBS2 (thrombospondin 2)
- THOC5 (THO complex subunit 5)
- TMLHE (trimethyllysine hydroxylase, epsilon)
- TYMS (thymidylate synthetase)
- ULK3 (unc-51 like kinase 3)
- WDR12 (WD repeat domain 12)
- WDR75 (WD repeat domain 75)
- YAP1 (Yes1 associated transcriptional regulator)
- YBX3 (Y-box binding protein 3)
